# 16-hydroxypalmitate dehydrogenase activity

Organism: Homo sapiens
Source: Gene Ontology annotations
Aspect: molecular function
Evidence codes: IDA direct assay

Catalysis of the reaction: 16-hydroxypalmitate + NADP = H+ + 16-oxo-palmitate + NADPH.

Genes annotated directly (1):
- CYP4A22 (cytochrome P450 family 4 subfamily A member 22): enables, IDA PMID:10860550

Identifier: GO:0103002
Parent terms: is a oxidoreductase activity, acting on the CH-OH group of donors, NAD or NADP as acceptor
